# Kupffer-like cell, Liver, Hepatocellular Cancer

Organism: Homo sapiens
Source: CellMarker 2.0
Tissue: Liver
Condition: Hepatocellular Cancer

Marker genes (1):
- VSIG4 (V-set and immunoglobulin domain containing 4): experiment (PMID 33298893)

Papers: Global immune characterization of HBV/HCV-related hepatocellular carcinoma identifies macrophage and T-cell subsets associated with disease progression. Cell discovery 2020 (PMID 33298893)
